Organism: Homo sapiens
Source: Enrichr library Rare Diseases AutoRIF Gene Lists
Set type: genes associated with a disease
Resource: https://amp.pharm.mssm.edu/geneshot/

Genes (20):
AFP CTCF DIO3 DLK1 ESR2 FOXG1 GABRB3 GNAS IDS IGF2 JAK2 NAA60 OSCAR PPIEL RTL1 SNRPF SNRPN UBE3A ZDBF2 ZNF597

Gene list: Uniparental disomy paternal chromosome 14
